GO term: monooxygenase activity
Species: Macaca mulatta
Database: Gene Ontology annotations
Description: Catalysis of the incorporation of one atom of molecular oxygen (O2) into the substrate and the reduction of the other atom of O2 to water.
Identifier: GO:0004497
Parent terms: is a oxidoreductase activity
Child terms with annotated genes: arachidonate monooxygenase activity (18); steroid hydroxylase activity (22); retinoic acid 4-hydroxylase activity (6); 3-demethoxyubiquinol 3-hydroxylase activity (1); oxidoreductase activity, acting on paired donors, with incorporation or reduction of molecular oxygen, NAD(P)H as one donor, and incorporation of one atom of oxygen (22); oxidoreductase activity, acting on paired donors, with incorporation or reduction of molecular oxygen, reduced flavin or flavoprotein as one donor, and incorporation of one atom of oxygen (49); oxidoreductase activity, acting on paired donors, with incorporation or reduction of molecular oxygen, reduced iron-sulfur protein as one donor, and incorporation of one atom of oxygen (9); oxidoreductase activity, acting on paired donors, with incorporation or reduction of molecular oxygen, reduced pteridine as one donor, and incorporation of one atom of oxygen (6); oxidoreductase activity, acting on paired donors, with incorporation or reduction of molecular oxygen, reduced ascorbate as one donor, and incorporation of one atom of oxygen (3); oxidoreductase activity, acting on paired donors, with incorporation or reduction of molecular oxygen, another compound as one donor, and incorporation of one atom of oxygen (8); deoxyhypusine monooxygenase activity (1); inositol oxygenase activity (1); all-trans retinoic acid 18-hydroxylase activity (1); secalciferol 1-monooxygenase activity (1); linoleic acid epoxygenase activity (1)
Aspect: molecular function
Evidence codes: IBA biological aspect of ancestor; IEA electronic annotation

Genes annotated directly (4):
- CYP26A1 (cytochrome P450 family 26 subfamily A member 1): enables, IEA; IBA
- CYP26C1 (cytochrome P450 family 26 subfamily C member 1): enables, IBA; IEA
- CYP26B1 (cytochrome P450 family 26 subfamily B member 1): enables, IEA; IBA
- FOXRED2 (FAD dependent oxidoreductase domain containing 2): enables, IBA

Genes annotated directly: enables, IEA (80):
A0A5F7ZH34 A0A5F7ZNA4 COQ6 COQ7 CYP11A1 CYP11B1 CYP11B2 CYP17A1 CYP19A1 CYP1A1 CYP1A2 CYP1B1 CYP1D1 CYP20A1 CYP21A2 CYP24A1 CYP27A1 CYP27B1 CYP27C1 CYP2A23 CYP2A24 CYP2A26 CYP2A29 CYP2B6 CYP2C18
CYP2C19 CYP2C76 CYP2C8 CYP2C9 CYP2C93 CYP2D6 CYP2E1 CYP2F1 CYP2G2 CYP2J2 CYP2R1 CYP2S1 CYP2U1 CYP2W1 CYP39A1 CYP3A4 CYP3A43 CYP3A5 CYP3A7 CYP46A1 CYP4A11 CYP4A45 CYP4B1 CYP4F11 CYP4F12
CYP4F22 CYP4F8 CYP4V2 CYP4X1 CYP51A1 CYP7A1 CYP7B1 CYP8B1 DBH F6Z1B3 FMO1 FMO2 FMO4 FMO5 KRIT1 LOC114675607 LOC678688 LOC678691 LOC719317 MICAL1 MOXD1 NOS1 OSGIN1 PAH PAM
PTGIS TBXAS1 TH TPH1 TPH2

Further genes annotated to more specific terms (25):
AGMO, AKR1C1, AKR1C2, AKR1D1, CH25H, CMAH, DOHH, FA2H, FAXDC2, FMO3, HMOX1, HMOX2, KMO, LOC711440, LOC722496, MICAL2, MICAL3, MIOX, MSMO1, NOS2, NOS3, PCBD1, SQLE, TYR, TYRP1
